# choline-phosphate cytidylyltransferase activity

Organism: Dictyostelium discoideum
Source: Gene Ontology annotations
Aspect: molecular function
Evidence codes: IBA biological aspect of ancestor; IEA electronic annotation; ISS sequence or structural similarity

Catalysis of the reaction: CTP + choline phosphate = diphosphate + CDP-choline.

Genes annotated directly (1):
- DDB_G0290229 (cholinephosphate cytidylyltransferase): enables, IEA; ISS; IBA

Identifier: GO:0004105
Synonyms: CTP:choline-phosphate cytidylyltransferase activity
Parent terms: is a cytidylyltransferase activity
